Organism: Homo sapiens
Source: Enrichr library Rummagene signatures
Set type: gene sets mined from supplementary tables of open-access papers
Resource: https://rummagene.com/

Labelled up (61):
VAMP3, S100A11, KLHL5, PDE8A, CDIN1, ATIC, PFKL, MISP, RPS16, SCP2, ABHD17B, GBE1, CALD1, EPB41L2, BLCAP, AGPAT2, TOPORS, RUNX1, JMJD1C, RAPGEF1, ARHGEF12, F2RL1, PTPN6, CES2, TSPAN5,
PIGC, FAM117B, HILPDA, NDFIP1, VPS39, SPPL3, AIG1, NUDT14, PRDX5, KCNN4, CAP2, PLA2G4B, BOK, DAP3, JMJD7-PLA2G4B, ADH5, CHD1L, SUPT7L, ARIH1, PDIA4, MEX3C, MID1, INO80, NBR1, EFNA4,
PSD3, STXBP1, ABL2, SEPHS1, RBFOX2, L2HGDH, FRMD6, BAZ2B, GRB10, SLC39A11, WIPF2

Gene list: PMC7004532-CAS-111-451-s002.xlsx-delta 1St TAD Only up-Unnamed 1
Study: PMC7004532
